Organism: Candida tropicalis MYA-3404
Source: Gene Ontology annotations
Aspect: molecular function
Evidence codes: IEA electronic annotation

Genes annotated directly (2):
- ENG1 (endo-1,3(4)-beta-glucanase): enables, IEA
- XOG1: enables, IEA

GO term: glucan exo-1,3-beta-glucosidase activity
Catalysis of the successive hydrolysis of beta-D-glucose units from the non-reducing ends of (1->3)-beta-D-glucans, releasing alpha-glucose.
Identifier: GO:0004338
Parent terms: is a beta-glucosidase activity
